RNA polyadenylation (GO:0043631)
Caenorhabditis elegans, WormEnrichr library Coexpression Predicted GO Biological Process 2018

Set type: genes predicted for the term from their co-expression with genes already linked to it

Genes (98):
npp-21, ergo-1, hcp-6, prmt-9, tim-1, rcor-1, capg-2, ctf-4, cyk-4, wee-1.3, tba-1, rnr-1, swsn-2.2, mcm-7, rpa-1, wapl-1, top-2, mcd-1, efl-1, athp-2, wdr-5.1, pold-1, ubr-5, sftb-1, srgp-1,
patr-1, nasp-2, nop-1, spd-2, xpo-1, ulp-2, isw-1, act-2, lin-53, apc-1, kin-4, zen-4, aspm-1, npp-8, tba-2, icp-1, mcm-4, skp-1, pash-1, pole-1, glp-1, hcp-1, mlh-1, srrt-1, cdt-2,
meg-2, mes-4, tftc-3, gon-4, mcm-10, drsh-1, hcp-4, imb-2, ari-1.4, lin-35, aptf-3, T16G12.6, npp-10, npp-15, ubq-1, dsh-2, pqe-1, ani-1, npp-3, him-17, hcf-1, pcn-1, eri-1, tlk-1, cup-14,
cdk-1, smgl-2, cid-1, dpl-1, plk-1, emb-5, ifet-1, mus-101, scc-1, lex-1, hsr-9, crml-1, hira-1, prp-8, gip-1, spt-16, bub-3, imb-3, zyg-12, npp-5, fzy-1, npp-19, ddx-17
